# HINOKIFLAVONE

Organism: Homo sapiens
Source: Probes & Drugs

Targets (4):
- MDM2 (MDM2 proto-oncogene): biochemical pActivity 4.89
- ERVW-4 (endogenous retrovirus group W member 4): biochemical pActivity 4.21
- APP (amyloid beta precursor protein): biochemical pActivity 5.02
- MDM4 (MDM4 regulator of p53): biochemical pActivity 4.92
